Organism: Nakaseomyces glabratus CBS 138
Source: Gene Ontology annotations
Aspect: biological process
Evidence codes: IGI genetic interaction

Genes annotated directly (1):
- SLT2 (mitogen-activated serine/threonine-protein kinase SLT2): acts upstream of or within, IGI with CGD:CAL0128844 PMID:27548283

GO term: regulation of chitin biosynthetic process
Any process that modulates the frequency, rate or extent of the chemical reactions and pathways resulting in the formation of chitin.
Identifier: GO:0032883
Synonyms: regulation of chitin anabolism; regulation of chitin formation; regulation of chitin synthesis
Parent terms: is a regulation of chitin metabolic process; is a regulation of polysaccharide biosynthetic process
Regulates: regulates chitin biosynthetic process
